Organism: Mus musculus
Source: Mouse Genome Informatics, Mammalian Phenotype annotations of single-gene genotypes

Genes whose perturbation gives this phenotype (2):
- Creb1 (cAMP responsive element binding protein 1): Creb1<tm1.1Berd>/Creb1<tm1.1Berd> PMID:21931825
- Mapk14 (mitogen-activated protein kinase 14): Mapk14<tm1.1Lex>/Mapk14<tm1.1Lex> PMID:17304211

Phenotype: increased myoblast proliferation
increase in the expansion rate of myoblasts by cell division; a myoblast is a mononucleate cell type that, by fusion with other myoblasts, gives rise to the myotubes that eventually develop into striated muscle fibers
Identifier: MP:0030947
Synonyms: enhanced myoblast cell proliferation; increased myoblast cell proliferation
Parent terms: is a increased cell proliferation; is a abnormal myoblast proliferation
